Organism: Homo sapiens
Source: Probes & Drugs

Targets (21):
- ADRA1A (adrenoceptor alpha 1A): cellular pActivity 5.31
- KCNH2 (potassium voltage-gated channel subfamily H member 2): biochemical pActivity 6.27
- HTR1A (5-hydroxytryptamine receptor 1A): biochemical pActivity 5.61
- HRH3 (histamine receptor H3): biochemical pActivity 6.03
- DRD1 (dopamine receptor D1): biochemical pActivity 5.42
- DRD3 (dopamine receptor D3): biochemical pActivity 6.34
- ESR1 (estrogen receptor 1): biochemical pActivity 4.54
- TBXA2R (thromboxane A2 receptor): cellular pActivity 5.36
- ADORA3 (adenosine A3 receptor): biochemical pActivity 8.52
- SLC6A2 (solute carrier family 6 member 2): biochemical pActivity 4.91
- ADRA2A (adrenoceptor alpha 2A): biochemical pActivity 6.05
- ABCB11 (ATP binding cassette subfamily B member 11): biochemical pActivity 4.89
- EGFR (epidermal growth factor receptor): inhibitor; biochemical pActivity 6.5; cellular pActivity 7.88; drug target
- PDE4A (phosphodiesterase 4A): biochemical pActivity 5.5
- KDR (kinase insert domain receptor): biochemical pActivity 5.69
- CHRM1 (cholinergic receptor muscarinic 1): cellular pActivity 5.64
- SLC18A2 (solute carrier family 18 member A2): biochemical pActivity 6.36
- SLC6A3 (solute carrier family 6 member 3): biochemical pActivity 7.25
- OPRM1 (opioid receptor mu 1): biochemical pActivity 5.26
- BTK (Bruton tyrosine kinase): covalent; biochemical pActivity 9.0
- CHRM2 (cholinergic receptor muscarinic 2): biochemical pActivity 5.78

Compound: olmutinib
